# primary ovarian insufficiency 1

Organism: Mus musculus
Source: Rat Genome Database disease ontology annotations
Evidence codes: IMP mutant phenotype; ISO sequence orthology

A primary ovarian insufficiency that has material basis in premutations in the FMR1 gene on chromosome Xq27.3, within a region defined as POF1 (Xq26-q28).

Genes annotated directly (2):
- Fmr1 (fragile X messenger ribonucleoprotein 1): IMP PMID:22470123; ISO from OMIM; ISO from ClinVar PMID:25741868
- Mcm9 (minichromosome maintenance 9 homologous recombination repair factor): ISO from ClinVar PMID:25741868

Identifier: DOID:0080857
Synonyms: FMR1-related primary ovarian insufficiency; fragile X-associated primary ovarian insufficiency; Fragile X Premature Ovarian Failure; POF1; premature ovarian failure 1
Parent terms: is a X-linked monogenic disease; is a primary ovarian insufficiency
